# SNU520

Organism: Homo sapiens
Source: Harmonizome dataset CCLE Cell Line Gene CNV Profiles
Set type: cell line
Association: gene-cell line associations by copy number variation of gene across cell lines
Measurement: copy number variation by microarray

cell line derived from stomach (Cancer Cell Line Encyclopedia)

High copy number (177):
GRK5 KCTD7 NRCAM IL10RB PDLIM1 SORBS1 CC2D2B ENTPD1 ACSM6 TCTN3 ALDH18A1 CYP2C18 CYP2C9 CYP2C8 HELLS NOC3L PLCE1-AS1 TBC1D12 PLCE1 ACTR3C ZP3 SSC4D YWHAG HSPB1 SRRM3
MIR3157 BLNK MIR1324 CYP2C19 ZNF518A OR4F17 CCNJ SYNPR-AS1 SYNPR ENTPD1-AS1 FAM86DP MIR1265 PRPF18 BEND7 CDNF SUV39H2 HSPA14 DCLRE1C MAGI1-AS1 LRIG1 MAGI1 FAM107B FRMD4A MIR4272 LINC01002
ADAMTS9 ROBO1 KBTBD8 EBLN2 SUCLG2 LINC00870 MEIG1 CNTN3 UPRT SLC25A26 SHQ1 ZNF717 SNTN C3orf49 THOC7 PRICKLE2-AS3 ADAMTS9-AS2 PSMD6-AS2 ATXN7 PRICKLE2-AS2 PRICKLE2-AS1 LINC00994 EIF4E3 MIR1284 GPR27
PROK2 GXYLT2 PPP4R2 GBE1 RYBP PSMD6 PRICKLE2 FOXP1 PDZRN3 TAFA4 TAFA1 ROBO2 TMF1 MIR3136 ARHGEF5 UBA3 FRMD4B EOGT SORD C3orf38 ZNF654 LMOD3 ARL6IP5 HTR1F MIR5688
CGGBP1 CHMP2B POU1F1 MIR4795 CADM2-AS2 MITF VGLL3 ARHGEF34P OR2A7 STAG3L2 PMS2P5 GTF2IRD2 NCF1 NSMCE4A SPDYE7P SYTL5 CASTOR2 GTF2IRD2B RCC1L NCF1C CLDN4 VPS37D CLDN3 BICDL3P ABHD11
METTL27 MIR4284 LIMK1 TMEM270 TBL2 MLXIPL BCL7B TACC2 ELN FZD9 BAZ1B EIF4H NSUN5P2 MIR590 ARMS2 PLEKHA1 MIR3941 POM121 GTF2I LAT2 RFC2 CCL26 RHBDD2 MIR4651 CCL24
SNORA14A POR TMEM120A STAG3L1 TRIM74 TRIM73 NSUN5P1 MDH2 BTBD16 STYXL1 STAG3L3 NCF1B DNAJC30 STX1A BUD23 FKBP6 SPDYE5 POM121C ATE1 CLIP2 MIR4682 HTRA1 PMS2P3 MIR211 MTMR10
FAN1 KLF13

Low copy number (42):
- HCG23 (HLA complex group 23)
- OR2Y1 (olfactory receptor family 2 subfamily Y member 1)
- C1orf141 (chromosome 1 open reading frame 141)
- OSBPL7 (oxysterol binding protein like 7)
- FBN3 (fibrillin 3)
- SLC34A1 (solute carrier family 34 member 1)
- RGS14 (regulator of G protein signaling 14)
- MXD3 (MAX dimerization protein 3)
- RAB24 (RAB24, member RAS oncogene family)
- PRELID1 (PRELI domain containing 1)
- LMAN2 (lectin, mannose binding 2)
- CCDC116 (coiled-coil domain containing 116)
- GPRC5A (G protein-coupled receptor class C group 5 member A)
- ARSG (arylsulfatase G)
- SIGLEC5 (sialic acid binding Ig like lectin 5)
- LILRA3 (leukocyte immunoglobulin like receptor A3)
- ABHD6 (abhydrolase domain containing 6, acylglycerol lipase)
- BIN1 (bridging integrator 1)
- CFHR4 (complement factor H related 4)
- VMP1 (vacuole membrane protein 1)
- NSD1 (nuclear receptor binding SET domain protein 1)
- STMND1 (stathmin domain containing 1)
- ACTN2 (actinin alpha 2)
- ADCY2 (adenylate cyclase 2)
- SMARCC1 (SWI/SNF related BAF chromatin remodeling complex subunit C1)
- LINC00616 (long independently transcribed non-coding RNA 616)
- SLC7A11-AS1 (SLC7A11 antisense RNA 1)
- NOCT (nocturnin)
- BLOC1S5-TXNDC5 (BLOC1S5-TXNDC5 readthrough (NMD candidate))
- SETD7 (SET domain containing 7, histone lysine methyltransferase)
- SLC7A11 (solute carrier family 7 member 11)
- CELA3A (chymotrypsin like elastase 3A)
- RAB33B (RAB33B, member RAS oncogene family)
- ZC3H3 (zinc finger CCCH-type containing 3)
- MGARP (mitochondria localized glutamic acid rich protein)
- NDUFC1 (NADH:ubiquinone oxidoreductase subunit C1)
- ELF2 (E74 like ETS transcription factor 2)
- LINC00499 (long independently transcribed non-coding RNA 499)
- TRAPPC9 (trafficking protein particle complex subunit 9)
- FCGR2B (Fc gamma receptor IIb)
- SPAG16 (sperm associated antigen 16)
- GMDS (GDP-mannose 4,6-dehydratase)
